Disease: root resorption
Species: Danio rerio
Database: Alliance of Genome Resources disease annotations
Description: Resorption in which cementum or dentin is lost from the root of a tooth owing to cementoclastic or osteoclastic activity in conditions such as trauma of occlusion or neoplasms. (Dorland, 27th ed)
Identifier: DOID:14550
Parent terms: is a tooth resorption
Evidence codes: IEA electronic annotation

Associated genes (2):
- tnfa (tumor necrosis factor a (TNF superfamily, member 2)): marker via orthology, IEA based on Tnf (Rno)
- tnfrsf1a (tumor necrosis factor receptor superfamily, member 1a): marker via orthology, IEA based on Tnfrsf1a (Rno)
